ZBTB32 (zinc finger and BTB domain containing 32)
Homo sapiens, ChEA3, ARCHS4 co-expression library

Content: the 300 genes whose expression follows the factor's most closely across public RNA-seq samples

Co-expressed genes (300):
SEMA7A, FCER2, CD70, CD22, TNFRSF13B, FNBP1, EBI3, PIK3R6, NFKB2, CD80, BLK, CD79A, IRF4, TRAF1, TNFRSF8, MKNK2, LY75, CD40, CD19, BCL2, TNFSF9, MYO1G, ANKRD33B, CLEC17A, GPR15,
IKZF2, SLAMF1, PPP1R16B, AICDA, HIC1, NFKBIE, IL21R, RFTN1, PAX5, CARD11, MAP4K1, CARMIL2, GPR55, IL2RA, TFEB, DUSP4, PTK2B, CD48, IRF5, TBC1D27P, MCOLN2, IZUMO4, TNFRSF14, FCRLA, TRAF3,
DUSP5, BATF, ANGPTL6, BMF, TNIP1, IGHM, CCL22, PTPN6, IGHVII-51-2, PIM2, CSK, MOB3A, TNFRSF17, P2RX5, TIFA, ZBED2, ANXA6, C20orf204, WDFY4, GPR132, IL2RB, LCP1, HLA-DQB1, CIITA, STAT5A,
SOCS1, POU2AF1, SP140, EDEM1, RAC2, CLECL1, TRAF4, HLA-DOA, BIRC3, CCDC88B, OAS2, PIK3CD, BHLHE40, MS4A1, IL4I1, UBALD2, TYK2, CYTH1, TAP1, HVCN1, ENTPD1, TNFRSF13C, CD37, IER5, P2RY10,
PIM3, LAG3, RAPGEF1, SYNGR2, ZC3H12C, CD74, CD274, CD226, FCMR, IL4R, PSD4, MAP3K14, STAT6, HLA-DRB1, SEL1L2, IL2RG, BLNK, ZNF318, SASH3, ZMIZ2, HMX3, CTLA4, ABCD1P5, SAMD10, STAT1,
CRTC2, CR2, CATSPERZ, HLA-A, PRKACG, SH2D2A, PPP1R9B, MBD2, HLA-DQA1, TMEM131L, DOCK2, MDFIC, CARM1, CBX3P9, DUSP2, IRF8, MX1, CORO1A, FTH1P23, SWAP70, ZC3H12D, ACAP1, MYO9B, SPN, KCNN4,
FGF6, LAPTM5, FBRS, KSR1, RELB, CXCR5, BTK, PPTC7, APOBEC3G, LPXN, ZPBP2, LILRB1, ATF5, OAS3, FTH1P10, RRM2P2, SCIMP, MSL3, AHRR, NRROS, TMC6, CYTIP, BTLA, CDIPTOSP, FURIN,
KMT2B, KLF13, EHD1, MSC, DUSP22, RASSF5, HMSD, HLA-DRB3, HCLS1, BAX, NOP14, FOXP3, RASAL3, GCSAM, KDM4B, ASB2, SLC43A3, SH3KBP1, MCM5, FCRL5, TIGIT, ICOSLG, NUP210, PTPN1, TNFAIP3,
ARHGAP30, MALT1, TSPAN33, AKAP17A, IGFLR1, ADPRH, CCDC180, PLAGL2, PSMB8, TICAM1, PPAN-P2RY11, TNFAIP8, SLAMF7, SPIB, CMTR1, TUBA3C, IFIH1, NFATC1, CD53, TAP2, ETS1, OAS1, OR7E31P, APOBEC3C, JADE2,
CD27, OR10J3, HLA-DMB, PTENP1, DOT1L, DTX1, TCF3, HLA-DOB, PTPRCAP, HDAC10, GGA3, XAB2, REL, DENND1C, ELK1, TP73, RBM38, HLA-DRA, RUNX3, ASXL1, TNFSF14, IRAG2, NR3C1, PRDM2, P2RY8,
POU2F2, NCF1C, KDM2B, SH3BP1, DHH, NEK6, PLA1A, IFI44L, PSME2, ADAR, KDM2A, CTSH, LSP1, TNFRSF18, LENG8, ARID5A, PPP6R1, GRB2, IFI16, SNX25, PPP1R18, RFX5, RASGRP1, PFKL, ANAPC2,
RUBCNL, ABCD1P3, ARHGAP17, CD79B, ELK2AP, MTA2, FAS, SEPTIN6, CCDC88C, BHLHE22, GADD45B, SMAP2, IRF7, TMC8, MZB1, SHCBP1L, CCR8, MTMR4, PTPN7, KDM6B, ATP5MC1P3, PRKCD, SHISA8, EIF2AK3, TUBA3D
